# ETS1 (ETS proto-oncogene 1, transcription factor) (part 6 of 11)

Organism: Homo sapiens
Source: GTRD 20.06
Method: at least one ChIP-seq meta-cluster of the factor in the promoter, -1000 to +100 bp from the transcription start site

Bound genes, continued:
ENSG00000272967, ENSG00000272969, ENSG00000272980, ENSG00000272989, ENSG00000272994, ENSG00000273004, ENSG00000273015, ENSG00000273025, ENSG00000273046, ENSG00000273047, ENSG00000273049, ENSG00000273062, ENSG00000273066, ENSG00000273084, ENSG00000273106, ENSG00000273112, ENSG00000273129, ENSG00000273137, ENSG00000273154, ENSG00000273155, ENSG00000273167, ENSG00000273171, ENSG00000273179, ENSG00000273184, ENSG00000273189,
ENSG00000273217, ENSG00000273249, ENSG00000273259, ENSG00000273269, ENSG00000273270, ENSG00000273272, ENSG00000273297, ENSG00000273299, ENSG00000273331, ENSG00000273340, ENSG00000273341, ENSG00000273345, ENSG00000273373, ENSG00000273389, ENSG00000273432, ENSG00000273433, ENSG00000273472, ENSG00000273485, ENSG00000273497, ENSG00000273512, ENSG00000273536, ENSG00000273537, ENSG00000273571, ENSG00000273596, ENSG00000273618,
ENSG00000273623, ENSG00000273654, ENSG00000273674, ENSG00000273677, ENSG00000273721, ENSG00000273724, ENSG00000273734, ENSG00000273782, ENSG00000273784, ENSG00000273796, ENSG00000273806, ENSG00000273812, ENSG00000273870, ENSG00000273904, ENSG00000273908, ENSG00000273948, ENSG00000273961, ENSG00000273998, ENSG00000274004, ENSG00000274051, ENSG00000274055, ENSG00000274086, ENSG00000274114, ENSG00000274121, ENSG00000274173,
ENSG00000274259, ENSG00000274265, ENSG00000274269, ENSG00000274293, ENSG00000274310, ENSG00000274322, ENSG00000274342, ENSG00000274344, ENSG00000274346, ENSG00000274396, ENSG00000274397, ENSG00000274414, ENSG00000274430, ENSG00000274491, ENSG00000274500, ENSG00000274547, ENSG00000274551, ENSG00000274594, ENSG00000274605, ENSG00000274647, ENSG00000274664, ENSG00000274691, ENSG00000274721, ENSG00000274740, ENSG00000274760,
ENSG00000274798, ENSG00000274813, ENSG00000274817, ENSG00000274827, ENSG00000274836, ENSG00000274845, ENSG00000274864, ENSG00000274874, ENSG00000274884, ENSG00000274915, ENSG00000274922, ENSG00000274934, ENSG00000274949, ENSG00000274977, ENSG00000274985, ENSG00000275015, ENSG00000275017, ENSG00000275029, ENSG00000275038, ENSG00000275069, ENSG00000275121, ENSG00000275134, ENSG00000275161, ENSG00000275198, ENSG00000275294,
ENSG00000275348, ENSG00000275372, ENSG00000275386, ENSG00000275395, ENSG00000275406, ENSG00000275437, ENSG00000275461, ENSG00000275468, ENSG00000275527, ENSG00000275559, ENSG00000275609, ENSG00000275613, ENSG00000275630, ENSG00000275645, ENSG00000275646, ENSG00000275666, ENSG00000275674, ENSG00000275693, ENSG00000275725, ENSG00000275784, ENSG00000275801, ENSG00000275871, ENSG00000275906, ENSG00000275942, ENSG00000275944,
ENSG00000275945, ENSG00000275948, ENSG00000275956, ENSG00000275968, ENSG00000275981, ENSG00000276048, ENSG00000276067, ENSG00000276087, ENSG00000276089, ENSG00000276107, ENSG00000276116, ENSG00000276141, ENSG00000276179, ENSG00000276185, ENSG00000276210, ENSG00000276225, ENSG00000276229, ENSG00000276302, ENSG00000276309, ENSG00000276362, ENSG00000276386, ENSG00000276397, ENSG00000276426, ENSG00000276470, ENSG00000276496,
ENSG00000276528, ENSG00000276609, ENSG00000276627, ENSG00000276664, ENSG00000276675, ENSG00000276678, ENSG00000276685, ENSG00000276690, ENSG00000276718, ENSG00000276730, ENSG00000276763, ENSG00000276771, ENSG00000276784, ENSG00000276805, ENSG00000276919, ENSG00000276958, ENSG00000276991, ENSG00000277013, ENSG00000277035, ENSG00000277041, ENSG00000277072, ENSG00000277108, ENSG00000277112, ENSG00000277119, ENSG00000277129,
ENSG00000277142, ENSG00000277143, ENSG00000277188, ENSG00000277227, ENSG00000277269, ENSG00000277324, ENSG00000277397, ENSG00000277427, ENSG00000277444, ENSG00000277447, ENSG00000277460, ENSG00000277465, ENSG00000277469, ENSG00000277496, ENSG00000277502, ENSG00000277511, ENSG00000277524, ENSG00000277542, ENSG00000277553, ENSG00000277563, ENSG00000277572, ENSG00000277576, ENSG00000277599, ENSG00000277602, ENSG00000277653,
ENSG00000277673, ENSG00000277694, ENSG00000277705, ENSG00000277718, ENSG00000277748, ENSG00000277757, ENSG00000277764, ENSG00000277782, ENSG00000277795, ENSG00000277809, ENSG00000277826, ENSG00000277830, ENSG00000277881, ENSG00000277916, ENSG00000277922, ENSG00000277957, ENSG00000277966, ENSG00000277967, ENSG00000277968, ENSG00000277981, ENSG00000277986, ENSG00000277994, ENSG00000278009, ENSG00000278013, ENSG00000278020,
ENSG00000278041, ENSG00000278050, ENSG00000278077, ENSG00000278104, ENSG00000278106, ENSG00000278144, ENSG00000278180, ENSG00000278200, ENSG00000278217, ENSG00000278236, ENSG00000278237, ENSG00000278275, ENSG00000278324, ENSG00000278330, ENSG00000278333, ENSG00000278334, ENSG00000278388, ENSG00000278400, ENSG00000278404, ENSG00000278410, ENSG00000278413, ENSG00000278419, ENSG00000278451, ENSG00000278498, ENSG00000278513,
ENSG00000278543, ENSG00000278582, ENSG00000278592, ENSG00000278621, ENSG00000278643, ENSG00000278650, ENSG00000278655, ENSG00000278678, ENSG00000278708, ENSG00000278744, ENSG00000278754, ENSG00000278773, ENSG00000278822, ENSG00000278852, ENSG00000278859, ENSG00000278860, ENSG00000278861, ENSG00000278864, ENSG00000278865, ENSG00000278874, ENSG00000278893, ENSG00000278914, ENSG00000278922, ENSG00000278928, ENSG00000278938,
ENSG00000278939, ENSG00000278941, ENSG00000278952, ENSG00000278953, ENSG00000278957, ENSG00000278962, ENSG00000278963, ENSG00000278965, ENSG00000278966, ENSG00000278967, ENSG00000278969, ENSG00000278973, ENSG00000278977, ENSG00000278979, ENSG00000278982, ENSG00000278986, ENSG00000278987, ENSG00000278990, ENSG00000278991, ENSG00000278992, ENSG00000278993, ENSG00000278999, ENSG00000279009, ENSG00000279014, ENSG00000279019,
ENSG00000279021, ENSG00000279029, ENSG00000279030, ENSG00000279035, ENSG00000279040, ENSG00000279041, ENSG00000279044, ENSG00000279045, ENSG00000279046, ENSG00000279048, ENSG00000279054, ENSG00000279059, ENSG00000279063, ENSG00000279065, ENSG00000279069, ENSG00000279071, ENSG00000279073, ENSG00000279075, ENSG00000279076, ENSG00000279084, ENSG00000279086, ENSG00000279091, ENSG00000279093, ENSG00000279114, ENSG00000279117,
ENSG00000279119, ENSG00000279121, ENSG00000279122, ENSG00000279123, ENSG00000279136, ENSG00000279140, ENSG00000279152, ENSG00000279155, ENSG00000279161, ENSG00000279162, ENSG00000279164, ENSG00000279172, ENSG00000279179, ENSG00000279183, ENSG00000279187, ENSG00000279190, ENSG00000279198, ENSG00000279204, ENSG00000279205, ENSG00000279212, ENSG00000279222, ENSG00000279227, ENSG00000279229, ENSG00000279230, ENSG00000279233,
ENSG00000279235, ENSG00000279243, ENSG00000279253, ENSG00000279257, ENSG00000279259, ENSG00000279262, ENSG00000279271, ENSG00000279275, ENSG00000279277, ENSG00000279281, ENSG00000279283, ENSG00000279286, ENSG00000279288, ENSG00000279289, ENSG00000279296, ENSG00000279300, ENSG00000279306, ENSG00000279310, ENSG00000279315, ENSG00000279320, ENSG00000279322, ENSG00000279326, ENSG00000279329, ENSG00000279334, ENSG00000279339,
ENSG00000279340, ENSG00000279343, ENSG00000279344, ENSG00000279346, ENSG00000279349, ENSG00000279353, ENSG00000279354, ENSG00000279360, ENSG00000279361, ENSG00000279362, ENSG00000279363, ENSG00000279368, ENSG00000279369, ENSG00000279384, ENSG00000279392, ENSG00000279393, ENSG00000279396, ENSG00000279398, ENSG00000279407, ENSG00000279409, ENSG00000279410, ENSG00000279412, ENSG00000279414, ENSG00000279420, ENSG00000279422,
ENSG00000279423, ENSG00000279430, ENSG00000279431, ENSG00000279433, ENSG00000279443, ENSG00000279444, ENSG00000279446, ENSG00000279447, ENSG00000279448, ENSG00000279450, ENSG00000279453, ENSG00000279460, ENSG00000279461, ENSG00000279469, ENSG00000279472, ENSG00000279476, ENSG00000279489, ENSG00000279491, ENSG00000279498, ENSG00000279504, ENSG00000279517, ENSG00000279519, ENSG00000279520, ENSG00000279527, ENSG00000279539,
ENSG00000279543, ENSG00000279567, ENSG00000279569, ENSG00000279570, ENSG00000279572, ENSG00000279576, ENSG00000279584, ENSG00000279589, ENSG00000279590, ENSG00000279591, ENSG00000279599, ENSG00000279601, ENSG00000279602, ENSG00000279605, ENSG00000279608, ENSG00000279609, ENSG00000279613, ENSG00000279621, ENSG00000279625, ENSG00000279628, ENSG00000279629, ENSG00000279631, ENSG00000279635, ENSG00000279637, ENSG00000279640,
ENSG00000279641, ENSG00000279650, ENSG00000279655, ENSG00000279656, ENSG00000279660, ENSG00000279663, ENSG00000279672, ENSG00000279673, ENSG00000279679, ENSG00000279686, ENSG00000279689, ENSG00000279691, ENSG00000279692, ENSG00000279693, ENSG00000279694, ENSG00000279696, ENSG00000279699, ENSG00000279708, ENSG00000279711, ENSG00000279713, ENSG00000279716, ENSG00000279722, ENSG00000279725, ENSG00000279742, ENSG00000279744,
ENSG00000279749, ENSG00000279753, ENSG00000279756, ENSG00000279757, ENSG00000279764, ENSG00000279766, ENSG00000279767, ENSG00000279771, ENSG00000279772, ENSG00000279775, ENSG00000279778, ENSG00000279781, ENSG00000279789, ENSG00000279794, ENSG00000279796, ENSG00000279798, ENSG00000279799, ENSG00000279803, ENSG00000279805, ENSG00000279806, ENSG00000279808, ENSG00000279809, ENSG00000279815, ENSG00000279817, ENSG00000279821,
ENSG00000279827, ENSG00000279829, ENSG00000279840, ENSG00000279845, ENSG00000279852, ENSG00000279859, ENSG00000279865, ENSG00000279877, ENSG00000279879, ENSG00000279881, ENSG00000279884, ENSG00000279886, ENSG00000279889, ENSG00000279901, ENSG00000279905, ENSG00000279908, ENSG00000279909, ENSG00000279913, ENSG00000279925, ENSG00000279929, ENSG00000279933, ENSG00000279935, ENSG00000279937, ENSG00000279939, ENSG00000279962,
ENSG00000279970, ENSG00000279977, ENSG00000279979, ENSG00000279981, ENSG00000279988, ENSG00000279991, ENSG00000279992, ENSG00000279993, ENSG00000279995, ENSG00000280002, ENSG00000280003, ENSG00000280014, ENSG00000280015, ENSG00000280028, ENSG00000280032, ENSG00000280033, ENSG00000280035, ENSG00000280040, ENSG00000280042, ENSG00000280046, ENSG00000280050, ENSG00000280053, ENSG00000280062, ENSG00000280069, ENSG00000280073,
ENSG00000280092, ENSG00000280093, ENSG00000280120, ENSG00000280122, ENSG00000280124, ENSG00000280128, ENSG00000280129, ENSG00000280132, ENSG00000280136, ENSG00000280138, ENSG00000280139, ENSG00000280151, ENSG00000280152, ENSG00000280153, ENSG00000280154, ENSG00000280155, ENSG00000280156, ENSG00000280161, ENSG00000280163, ENSG00000280167, ENSG00000280168, ENSG00000280177, ENSG00000280178, ENSG00000280180, ENSG00000280185,
ENSG00000280186, ENSG00000280187, ENSG00000280188, ENSG00000280194, ENSG00000280198, ENSG00000280211, ENSG00000280212, ENSG00000280214, ENSG00000280221, ENSG00000280225, ENSG00000280229, ENSG00000280231, ENSG00000280232, ENSG00000280233, ENSG00000280239, ENSG00000280240, ENSG00000280247, ENSG00000280254, ENSG00000280255, ENSG00000280257, ENSG00000280262, ENSG00000280265, ENSG00000280266, ENSG00000280270, ENSG00000280277,
ENSG00000280281, ENSG00000280282, ENSG00000280285, ENSG00000280287, ENSG00000280299, ENSG00000280300, ENSG00000280302, ENSG00000280303, ENSG00000280304, ENSG00000280307, ENSG00000280309, ENSG00000280310, ENSG00000280316, ENSG00000280326, ENSG00000280331, ENSG00000280332, ENSG00000280333, ENSG00000280338, ENSG00000280347, ENSG00000280351, ENSG00000280357, ENSG00000280359, ENSG00000280363, ENSG00000280367, ENSG00000280369,
ENSG00000280376, ENSG00000280381, ENSG00000280389, ENSG00000280390, ENSG00000280396, ENSG00000280400, ENSG00000280403, ENSG00000280404, ENSG00000280407, ENSG00000280408, ENSG00000280414, ENSG00000280416, ENSG00000280417, ENSG00000280420, ENSG00000280423, ENSG00000280426, ENSG00000280429, ENSG00000280440, ENSG00000280446, ENSG00000280485, ENSG00000280494, ENSG00000280530, ENSG00000280554, ENSG00000280571, ENSG00000280575,
ENSG00000280607, ENSG00000280649, ENSG00000280671, ENSG00000280717, ENSG00000280734, ENSG00000280744, ENSG00000280755, ENSG00000280778, ENSG00000280817, ENSG00000280850, ENSG00000280852, ENSG00000280890, ENSG00000280893, ENSG00000280904, ENSG00000280916, ENSG00000280987, ENSG00000280991, ENSG00000281010, ENSG00000281039, ENSG00000281112, ENSG00000281126, ENSG00000281162, ENSG00000281311, ENSG00000281331, ENSG00000281348,
ENSG00000281472, ENSG00000281501, ENSG00000281523, ENSG00000281548, ENSG00000281613, ENSG00000281620, ENSG00000281635, ENSG00000281641, ENSG00000281656, ENSG00000281676, ENSG00000281741, ENSG00000281760, ENSG00000281781, ENSG00000281808, ENSG00000281855, ENSG00000281873, ENSG00000281880, ENSG00000281938, ENSG00000282097, ENSG00000282100, ENSG00000282199, ENSG00000282206, ENSG00000282218, ENSG00000282278, ENSG00000282381,
ENSG00000282413, ENSG00000282501, ENSG00000282502, ENSG00000282527, ENSG00000282682, ENSG00000282718, ENSG00000282728, ENSG00000282827, ENSG00000282836, ENSG00000282840, ENSG00000282852, ENSG00000282870, ENSG00000282885, ENSG00000282897, ENSG00000282922, ENSG00000282933, ENSG00000282980, ENSG00000282988, ENSG00000282993, ENSG00000282995, ENSG00000282996, ENSG00000283010, ENSG00000283016, ENSG00000283052, ENSG00000283064,
ENSG00000283084, ENSG00000283108, ENSG00000283138, ENSG00000283141, ENSG00000283142, ENSG00000283143, ENSG00000283151, ENSG00000283155, ENSG00000283156, ENSG00000283179, ENSG00000283182, ENSG00000283186, ENSG00000283187, ENSG00000283189, ENSG00000283196, ENSG00000283197, ENSG00000283201, ENSG00000283208, ENSG00000283220, ENSG00000283224, ENSG00000283233, ENSG00000283234, ENSG00000283236, ENSG00000283251, ENSG00000283253,
ENSG00000283257, ENSG00000283263, ENSG00000283265, ENSG00000283269, ENSG00000283270, ENSG00000283299, ENSG00000283321, ENSG00000283332, ENSG00000283352, ENSG00000283355, ENSG00000283366, ENSG00000283382, ENSG00000283396, ENSG00000283403, ENSG00000283411, ENSG00000283422, ENSG00000283430, ENSG00000283440, ENSG00000283445, ENSG00000283451, ENSG00000283460, ENSG00000283467, ENSG00000283511, ENSG00000283515, ENSG00000283518,
ENSG00000283519, ENSG00000283528, ENSG00000283529, ENSG00000283549, ENSG00000283563, ENSG00000283580, ENSG00000283590, ENSG00000283602, ENSG00000283619, ENSG00000283620, ENSG00000283625, ENSG00000283627, ENSG00000283635, ENSG00000283686, ENTPD1, ENTPD1-AS1, ENTPD2, ENTPD3, ENTPD3-AS1, ENTPD4, ENTPD5, ENTPD6, ENTPD7, ENTPD8, ENTR1,
ENTREP1, ENTREP2, ENTREP3, ENY2, EOGT, EOLA1, EOLA1-DT, EOLA2, EOLA2-DT, EOMES, EP300, EP300-AS1, EP400, EP400P1, EPAS1, EPB41, EPB41L1, EPB41L2, EPB41L3, EPB41L4A, EPB41L4A-DT, EPB41L4B, EPB41L5, EPB42, EPC1,
EPC1-AS1, EPC2, EPCAM, EPCIP-AS1, EPDR1, EPG5, EPHA1, EPHA1-AS1, EPHA10, EPHA2, EPHA3, EPHA4, EPHA5, EPHA5-AS1, EPHA6, EPHA7, EPHA8, EPHB1, EPHB2, EPHB3, EPHB4, EPHB6, EPHX1, EPHX2, EPHX3,
EPHX4, EPIC1, EPIST, EPM2A, EPM2A-DT, EPM2AIP1, EPN1, EPN2, EPN2-AS1, EPN3, EPO, EPOR, EPPK1, EPRS1, EPS15, EPS15-AS1, EPS15L1, EPS8, EPS8L1, EPS8L2, EPS8L3, EPSTI1, ERAL1, ERAP1, ERAP2,
ERBB2, ERBB3, ERBB4, ERBIN, ERC1, ERC2, ERCC1, ERCC2, ERCC3, ERCC4, ERCC5, ERCC6, ERCC6L, ERCC6L2, ERCC6L2-AS1, ERCC8, EREG, ERF, ERFE, ERFL, ERG, ERG28, ERGIC1, ERGIC2, ERGIC3,
ERH, ERI1, ERI2, ERI3, ERICH1, ERICH3, ERICH4, ERICH5, ERICH6, ERICH6-AS1, ERLEC1, ERLIN1, ERLIN2, ERLN, ERMAP, ERMARD, ERMN, ERMP1, ERN1, ERN2, ERO1A, ERO1B, ERP27, ERP29, ERP44,
ERRFI1, ERV3-1, ERVFRD-1, ERVK3-1, ERVMER34-1, ESAM, ESAM-AS1, ESCO1, ESCO2, ESD, ESF1, ESM1, ESPL1, ESPN, ESPNL, ESR1, ESR2, ESRP1, ESRP2, ESRRA, ESRRB, ESRRG, ESS2, ESYT1, ESYT2,
ESYT3, ETAA1, ETF1, ETFA, ETFB, ETFBKMT, ETFDH, ETFRF1, ETHE1, ETNK1, ETNK1-DT, ETNK2, ETNPPL, ETS1, ETS1-AS1, ETS2, ETV1, ETV2, ETV3, ETV3L, ETV4, ETV5, ETV5-AS1, ETV6, ETV7,
EVA1A, EVA1A-AS, EVA1B, EVA1C, EVC, EVC2, EVI2A, EVI5, EVI5L, EVL, EVPL, EVPLL, EVX1, EVX1-AS, EWSAT1, EWSR1, EXD1, EXD2, EXD3, EXO1, EXO5, EXOC1, EXOC1L, EXOC2, EXOC3,
EXOC3L1, EXOC3L2, EXOC3L4, EXOC4, EXOC5, EXOC6, EXOC6B, EXOC7, EXOC8, EXOG, EXOSC1, EXOSC10, EXOSC2, EXOSC3, EXOSC4, EXOSC5, EXOSC6, EXOSC7, EXOSC8, EXOSC8P1, EXOSC9, EXPH5, EXT1, EXT2, EXTL1,
EXTL2, EXTL3, EXTL3-AS1, EYA1, EYA2, EYA2-AS1, EYA3, EYA4, EYS, EZH1, EZH2, EZR, EZR-AS1, F10, F10-AS1, F11-AS1, F11R, F12, F13A1, F2, F2R, F2RL1, F2RL2, F2RL3, F3,
F5, F7, F8, FA2H, FAABTP, FAAH, FAAP100, FAAP20, FAAP24, FABP1, FABP3, FABP5, FABP5P3, FABP5P5, FABP6, FADD, FADS1, FADS2, FADS3, FAF1, FAF2, FAH, FAHD1, FAHD2A, FAHD2B,
FAIM, FAIM2, FALEC, FAM107A, FAM107B, FAM110A, FAM110B, FAM110C, FAM110D, FAM111A, FAM111A-DT, FAM111B, FAM114A1, FAM114A2, FAM117A, FAM117B, FAM120A, FAM120AOS, FAM120B, FAM120C, FAM124B, FAM131A, FAM131B, FAM131B-AS2, FAM131C,
FAM133A, FAM133B, FAM133EP, FAM133GP, FAM135A, FAM135A-AS1, FAM13A, FAM13B, FAM13C, FAM149A, FAM149B1, FAM151A, FAM151AP1, FAM151B, FAM151B-DT, FAM156A, FAM157A, FAM161A, FAM161B, FAM162A, FAM162B, FAM163A, FAM167A, FAM167B, FAM168A,
FAM168B, FAM169A, FAM169BP, FAM170B, FAM171A1, FAM171A2, FAM171B, FAM174A, FAM174A-DT, FAM174B, FAM174C, FAM178B, FAM181A, FAM181B, FAM184A, FAM184B, FAM185A, FAM186A, FAM187A, FAM193A, FAM193B, FAM199X, FAM204A, FAM20A, FAM20B,
FAM20C, FAM216A, FAM217A, FAM217B, FAM218A, FAM219A, FAM219B, FAM21EP, FAM220A, FAM221A, FAM222A, FAM222A-AS1, FAM222B, FAM225B, FAM227A, FAM227B, FAM228A, FAM228B, FAM229A, FAM229B, FAM234A, FAM234B, FAM237A, FAM240C, FAM241A,
FAM241B, FAM24A, FAM24B, FAM25A, FAM25G, FAM32A, FAM3A, FAM3B, FAM3C, FAM3D, FAM43A, FAM43B, FAM47E, FAM47E-STBD1, FAM50A, FAM50B, FAM53A, FAM53B, FAM53B-AS1, FAM66B, FAM66C, FAM76A, FAM76B, FAM78A, FAM78B,
FAM81A, FAM81B, FAM86B1, FAM86B3P, FAM86C1P, FAM86C2P, FAM86DP, FAM86EP, FAM86FP, FAM86GP, FAM86HP, FAM86JP, FAM86KP, FAM87A, FAM88B, FAM89A, FAM89B, FAM8A1, FAM90A1, FAM91A1, FAN1, FANCA, FANCB, FANCD2, FANCD2P2,
FANCE, FANCG, FANCI, FANCL, FANCM, FANK1, FANK1-AS1, FAR1, FAR2, FAR2-AS1, FAR2P1, FARP1, FARP1-AS1, FARP2, FARS2, FARS2-AS1, FARS2-AS2, FARSA, FARSA-AS1, FARSB, FAS, FASLG, FASN, FASTK, FASTKD1,
FASTKD2, FASTKD3, FASTKD4, FASTKD5, FAT1, FAT1P1, FAT4, FAU, FAUP4, FAXC, FAXDC2, FBF1, FBH1, FBL, FBLIM1, FBLL1, FBLN1, FBLN2, FBLN5, FBLN7, FBN1, FBN1-DT, FBN2, FBN3, FBP1,
FBRS, FBRSL1, FBXL12, FBXL13, FBXL14, FBXL15, FBXL16, FBXL17, FBXL18, FBXL19, FBXL19-AS1, FBXL2, FBXL20, FBXL3, FBXL4, FBXL5, FBXL6, FBXL7, FBXL8, FBXL9P, FBXO10, FBXO11, FBXO15, FBXO16, FBXO17,
FBXO2, FBXO21, FBXO22, FBXO24, FBXO25, FBXO27, FBXO28, FBXO3, FBXO30, FBXO31, FBXO32, FBXO33, FBXO34, FBXO34-AS1, FBXO36, FBXO38, FBXO39, FBXO4, FBXO41, FBXO42, FBXO43, FBXO44, FBXO45, FBXO46, FBXO47,
FBXO48, FBXO5, FBXO6, FBXO7, FBXO8, FBXO9, FBXW11, FBXW2, FBXW4, FBXW4P1, FBXW5, FBXW7, FBXW8, FBXW9, FCAMR, FCER1G, FCF1, FCF1P5, FCGR2A, FCGRT, FCHO1, FCHO2, FCHSD1, FCHSD2, FCMR,
FCN1, FCN3, FCRL1, FCRL2, FCRL4, FCRL6, FCRLB, FCSK, FDFT1, FDPS, FDX1, FDX2, FDXACB1, FDXR, FECH, FEM1A, FEM1B, FEM1C, FEN1, FENDRR, FER, FER1L4, FER1L5, FER1L6-AS2, FERMT1,
FERMT2, FERMT3, FERRY3, FES, FETUB, FEV, FEZ2, FEZF1, FEZF1-AS1, FEZF2, FFAR2, FFAR3, FFAR4, FGA, FGD1, FGD3, FGD4, FGD5, FGD5-AS1, FGD5P1, FGD6, FGF1, FGF10, FGF11, FGF12,
FGF12-AS2, FGF13, FGF13-AS1, FGF14-AS2, FGF14-IT1, FGF16, FGF18, FGF19, FGF2, FGF20, FGF22, FGF3, FGF4, FGF5, FGF6, FGF7, FGF8, FGF9, FGFBP2, FGFBP3, FGFBP3-AS1, FGFR1, FGFR1OP2, FGFR2, FGFR3,
FGFR3P6, FGFR4, FGFRL1, FGGY, FGL1, FGR, FH, FHAD1, FHAD1-AS1, FHDC1, FHIP1A, FHIP1A-DT, FHIP1B, FHIP2A, FHIP2B, FHIT, FHL1, FHL1P1, FHL2, FHL3, FHOD1, FHOD3, FIBCD1, FIBP, FICD,
FIG4, FIGN, FIGNL1, FIGNL2, FIGNL2-DT, FILIP1, FILIP1L, FIP1L1, FIRRE, FIRRM, FIS1, FITM1, FITM2, FIZ1, FJX1, FKBP10, FKBP11, FKBP14, FKBP15, FKBP1A, FKBP2, FKBP3, FKBP4, FKBP5, FKBP7,
FKBP8, FKBP9, FKBP9P1, FKBPL, FKRP, FKTN, FKTN-AS1, FLACC1, FLAD1, FLCN, FLG, FLG-AS1, FLI1, FLII, FLJ13224, FLJ16779, FLJ20712, FLJ30679, FLJ33534, FLJ38576, FLJ42393, FLJ46284, FLNA, FLNB, FLNB-AS1,
FLNC, FLNC-AS1, FLOT1, FLOT2, FLRT1, FLRT2, FLRT2-AS1, FLRT3, FLT1, FLT3, FLT3LG, FLT4, FLVCR1, FLVCR1-DT, FLVCR2, FLVCR2-AS1, FLYWCH1, FLYWCH2, FMC1, FMC1-LUC7L2, FMN1, FMNL1, FMNL1-AS1, FMNL2, FMNL3,
FMO1, FMO4, FMO5, FMOD, FMR1, FMR1-AS1, FN1, FN3K, FN3KRP, FNBP1, FNBP1L, FNBP4, FNDC1-AS1, FNDC10, FNDC11, FNDC3A, FNDC3B, FNDC4, FNDC5, FNDC7, FNDC8, FNIP1, FNIP2, FNTA, FNTB,
FO393419.2, FO704657.1, FOCAD, FOCAD-AS1, FOLR1, FOLR1-AS1, FOLR2, FOLR3P1, FOS, FOSB, FOSL1, FOSL2, FOSL2-AS1, FOXA1, FOXA2, FOXA3, FOXB1, FOXB2, FOXC1, FOXC2, FOXD1, FOXD2, FOXD2-AS1, FOXD3, FOXD3-AS1,
FOXF1, FOXF2-DT, FOXG1, FOXH1, FOXI1, FOXI3, FOXJ1, FOXJ2, FOXJ3, FOXK1, FOXK2, FOXL1, FOXL2, FOXL2NB, FOXM1, FOXN1, FOXN2, FOXN3, FOXN3-AS1, FOXN3-AS2, FOXN4, FOXO1, FOXO3, FOXO4, FOXO6-AS1,
FOXP1, FOXP2, FOXP4, FOXP4-AS1, FOXQ1, FOXRED1, FOXRED2, FOXS1, FPGS, FPGT, FPGT-TNNI3K, FPR1, FPR2, FRA10AC1, FRAS1, FRAT1, FRAT2, FREM1, FREM2, FREM3, FRG1, FRG1-DT, FRG1BP, FRG1CP, FRG1FP,
FRG1HP, FRG2KP, FRMD1, FRMD3, FRMD3-AS1, FRMD4A, FRMD4B, FRMD5, FRMD6, FRMD6-AS1, FRMD7, FRMD8, FRMPD1, FRMPD2, FRMPD4, FRRS1, FRRS1L, FRS2, FRS3, FRY, FRYL, FRZB, FSAF1, FSCN1, FSCN2,
FSCN3, FSD1, FSD1L, FSIP1, FSIP2, FST, FSTL1, FSTL3, FSTL4, FSTL5, FTCD, FTCDNL1, FTH1, FTH1P10, FTH1P6, FTL, FTLP16, FTLP8, FTO, FTSJ1, FTSJ3, FTX, FUBP1, FUBP3, FUCA1,
FUCA2, FUNDC1, FUNDC2, FUOM, FURIN, FUS, FUT2, FUT3, FUT4, FUT5, FUT6, FUT7, FUT8, FUT9, FUZ, FXN, FXR1, FXR2, FXYD2, FXYD3, FXYD5, FXYD6, FXYD6-AS1, FXYD6-FXYD2, FXYD7,
FYB1, FYCO1, FYN, FYRD1, FYTTD1, FZD1, FZD10-AS1, FZD2, FZD3, FZD4, FZD4-DT, FZD5, FZD6, FZD7, FZD8, FZD9, FZR1, G0S2, G2E3, G3BP1, G3BP2, G6PC1, G6PC3, G6PD, GAA,
GAB1, GAB2, GAB3, GABARAP, GABARAPL1, GABARAPL2, GABBR1, GABBR2, GABPA, GABPB1, GABPB2, GABRA1, GABRA2, GABRA4, GABRA5, GABRA6, GABRB1, GABRB2, GABRB3, GABRD, GABRE, GABRP, GABRQ, GABRR1, GABRR2,
GAD1, GAD2, GADD45A, GADD45B, GADD45G, GADD45GIP1, GAK, GAL, GAL3ST1, GAL3ST3, GAL3ST4, GALC, GALE, GALK1, GALK2, GALM, GALNS, GALNT1, GALNT10, GALNT11, GALNT12, GALNT14, GALNT15, GALNT16, GALNT18,
GALNT18-AS1, GALNT2, GALNT3, GALNT4, GALNT6, GALNT7, GALNT7-DT, GALNT8, GALNT9, GALNTL5, GALR1, GALT, GAMT, GAN, GANAB, GANC, GAP43, GAPDH, GAPDHP54, GAPDHP74, GAPLINC, GAPT, GAPVD1, GAR1, GAR1-DT,
GAREM1, GAREM2, GARIN1B, GARIN2, GARIN5A, GARNL3, GARRE1, GARS1, GART, GAS1, GAS1RR, GAS2, GAS2L1, GAS2L2, GAS2L3, GAS5, GAS6, GAS6-DT, GAS7, GASK1A, GASK1B, GASK1B-AS1, GAST, GATA2, GATA3,
GATA3-AS1, GATA4, GATA5, GATA6, GATA6-AS1, GATAD1, GATAD2A, GATAD2B, GATB, GATC, GATD1, GATD1-DT, GATD3, GATM, GAU1, GBA1, GBA1LP, GBA2, GBE1, GBF1, GBGT1, GBP1, GBP1P1, GBP2, GBP3,
GBP4, GBP5, GBP6, GBX1, GBX2, GBX2-AS1, GC, GCA, GCAT, GCAWKR, GCC1, GCC2, GCC2-AS1, GCDH, GCFC2, GCG, GCGR, GCH1, GCHFR, GCK, GCKR, GCLC, GCLC-AS1, GCLM, GCN1,
GCNA, GCNT1, GCNT2, GCNT2P1, GCNT3, GCOM1, GCSAM, GCSAML, GCSH, GCSHP2, GDA, GDAP1, GDAP1L1, GDAP2, GDE1, GDF11, GDF15, GDF3, GDF5, GDF6, GDF7, GDF9, GDI1, GDI2, GDNF,
GDPD1, GDPD2, GDPD3, GDPD4, GDPD5, GDPGP1, GEM, GEMIN2, GEMIN4, GEMIN5, GEMIN6, GEMIN7, GEMIN8, GEN1, GET1, GET3, GET4, GFAP, GFER, GFI1, GFI1B, GFM1, GFM2, GFOD1, GFOD2,
GFOD3P, GFPT1, GFPT2, GFRA1, GFRA2, GFUS, GFY, GGA1, GGA2, GGA3, GGACT, GGCT, GGCTP1, GGCX, GGH, GGN, GGNBP2, GGPS1, GGT1, GGT5, GGT7, GGTA1, GH1, GH2, GHDC,
GHET1, GHITM, GHR, GHRHR, GHRL, GHRLOS, GHSR, GID4, GID8, GIGYF1, GIGYF2, GIHCG, GIMAP1, GIMAP1-GIMAP5, GIMAP2, GIMAP4, GIMAP5, GIMAP6, GIMAP7, GIMAP8, GIN1, GINM1, GINS1, GINS2, GINS3,
GINS4, GIPC1, GIPC2, GIPR, GIRGL, GIT1, GIT2, GJA1, GJA3, GJA4, GJB2, GJB3, GJB4, GJB6, GJC1, GJC2, GJC3, GJD4, GJD4-AS1, GK, GK5, GKAP1, GLA, GLB1, GLB1L,
GLB1L2, GLB1L3, GLCCI1, GLCE, GLDC, GLE1, GLG1, GLI1, GLI2, GLI3, GLI4, GLIDR, GLIPR1, GLIPR1L1, GLIPR1L2, GLIPR2, GLIS1, GLIS2, GLIS2-AS1, GLIS3, GLIS3-AS1, GLMN, GLMP, GLO1, GLOD4,
GLOD5, GLP2R, GLRA1, GLRB, GLRX, GLRX2, GLRX3, GLRX5, GLS, GLS2, GLT8D1, GLT8D2, GLTC1, GLTP, GLTPD2, GLUD1, GLUD1P2, GLUD1P3, GLUD2, GLUL, GLYATL1-AS1, GLYCTK, GLYR1, GM2A, GMCL1,
GMDS, GMDS-DT, GMEB1, GMEB2, GMFB, GMFG, GMIP, GMNC, GMNN, GMPPA, GMPPB, GMPR, GMPR2, GMPS, GMPSP1, GNA11, GNA12, GNA13, GNA14, GNA14-AS1, GNA15, GNA15-DT, GNAI1, GNAI2, GNAI3,
GNAL, GNAO1, GNAO1-DT, GNAQ, GNAS, GNAS-AS1, GNAT1, GNAT2, GNAZ, GNB1, GNB1-DT, GNB1L, GNB2, GNB3, GNB4, GNB5, GNE, GNG10, GNG11, GNG12, GNG12-AS1, GNG2, GNG3, GNG4, GNG5,
GNG7, GNG8, GNGT1, GNGT2, GNL1, GNL2, GNL3, GNL3L, GNLY, GNMT, GNPAT, GNPDA1, GNPDA2, GNPNAT1, GNPTAB, GNPTG, GNRH2, GNRHR2, GNS, GOLGA1, GOLGA2, GOLGA2P11, GOLGA2P5, GOLGA3, GOLGA4,
GOLGA4-AS1, GOLGA5, GOLGA7, GOLGA7B, GOLGA7B-DT, GOLGA8A, GOLGA8B, GOLGA8M, GOLGB1, GOLIM4, GOLM1, GOLM2, GOLPH3, GOLPH3L, GOLT1A, GOLT1B, GON4L, GON7, GOPC, GORAB, GORAB-AS1, GORASP1, GORASP2, GOSR1, GOSR2,
GOT1, GOT1-DT, GOT1L1, GOT2, GOT2P3, GOT2P7, GP6, GP9, GPA33, GPAA1, GPALPP1, GPAM, GPANK1, GPAT3, GPAT4, GPATCH11, GPATCH2, GPATCH2L, GPATCH3, GPATCH4, GPATCH8, GPBAR1, GPBP1, GPBP1L1, GPC1,
GPC1-AS1, GPC2, GPC4, GPC6, GPCPD1, GPD1, GPD1L, GPD2, GPER1, GPHA2, GPHN, GPHRA, GPHRB, GPI, GPIHBP1, GPKOW, GPLD1, GPM6A, GPM6B, GPN1, GPN2, GPN2-AS1, GPN3, GPNMB, GPR107,
GPR108, GPR12, GPR132, GPR135, GPR137, GPR137B, GPR137C, GPR139, GPR141, GPR143, GPR146, GPR149, GPR15, GPR150, GPR151, GPR153, GPR155, GPR156, GPR157, GPR158, GPR158-AS1, GPR15LG, GPR160, GPR161, GPR162,
GPR17, GPR171, GPR173, GPR176, GPR176-DT, GPR18, GPR180, GPR183, GPR19, GPR199P, GPR3, GPR33, GPR34, GPR35, GPR37, GPR37L1, GPR39, GPR4, GPR55, GPR6, GPR61, GPR63, GPR65, GPR68, GPR75,
GPR75-ASB3, GPR82, GPR84, GPR85, GPR87, GPR89P, GPRACR, GPRASP1, GPRASP2, GPRASP3, GPRC5A, GPRC5B, GPRC5C, GPRC5D, GPRC5D-AS1, GPRIN1, GPRIN2, GPRIN3, GPS1, GPS2, GPS2P2, GPSM1, GPSM2, GPSM3, GPT,
GPT2, GPX1, GPX2, GPX3, GPX4, GPX5, GPX7, GPX8, GRAMD1A, GRAMD1B, GRAMD1C, GRAMD2A, GRAMD2B, GRAMD4, GRAMD4P3, GRAP2, GRASLND, GRB10, GRB14, GRB2, GRB7, GREB1, GREB1L, GREB1L-AS1, GREB1L-DT,
GREM1, GREM1-AS1, GRHL1, GRHL2, GRHL2-DT, GRHL3, GRHPR, GRIA1, GRIA2, GRIA4, GRID1, GRID1-AS2, GRID2, GRID2IP, GRIFIN, GRIK1-AS3, GRIK3, GRIK4, GRIK5, GRIN1, GRIN2A, GRIN2B, GRIN2C, GRIN2D, GRIN3B,
GRINA, GRIP1, GRIP2, GRIPAP1, GRK2, GRK3, GRK3-AS1, GRK4, GRK5, GRK5-AS1, GRK6, GRM1, GRM2, GRM4, GRM7-AS1, GRM7-AS3, GRM8, GRN, GRPEL1, GRPEL2, GRPR, GRSF1, GRTP1, GRWD1, GS1-24F4.2
